Organism: Homo sapiens
Source: Harmonizome dataset HMDB Metabolites of Enzymes
Set type: metabolite
Association: protein-metabolite associations by manual literature curation
Measurement: association by literature curation

Genes (120):
PNPLA2, GAL3ST1, PGS1, PLCE1, PLCB3, DGKQ, TRPC3, ARAF, PLPP1, PRKCD, ROCK1, ARHGAP45, LIPF, GMIP, PLCD1, DEF8, RAF1, CDC42BPA, SGMS1, MOGAT1, AGK, STAC2, TRPC6, MOGAT2, CDIPT,
PRKD2, PRKD3, DGKZ, LPL, SGMS2, DGAT2L6, PDZD8, PRKCE, VAV1, SNTG1, UNC13C, DGKI, DGAT1, PLCZ1, PLCB1, PLCD3, PLPP2, PRKCI, STAC, PLCG2, PITPNM1, PLCB2, ARHGEF2, STAC3, PLCH2,
PLEKHM1P1, TNS2, RASSF5, PNLIPRP1, DAGLB, PRKCA, CEL, CHN2, PNLIPRP3, DAGLA, PRKCZ, PRKCQ, ARHGAP29, PNPLA3, MYO9B, RASGRP1, UNC13B, KSR2, DGKA, BRAF, TRPC7, CIT, VAV2, RASGRP2, AWAT1,
PLCG1, DGKK, DGKH, PLCD4, PRKCH, DGKE, PLCB4, RACGAP1, MYO9A, CDS2, PLEKHM1, VAV3, CDC42BPB, UNC13A, PRKCB, CHPT1, ROCK2, PCYT1A, AKAP13, PNPLA4, LIPE, RASGRP3, LIPG, PLPP3, MOGAT3,
DGKG, KSR1, AWAT2, PRKCG, PLEKHM3, DGKB, PLCH1, RAPGEF2, CHN1, RASGRP4, PRKD1, PNLIP, DGAT2, CDC42BPG, PNLIPRP2, CDS1, DGKD, ARHGEF28, LIPC, RASSF1

Gene list: DG(24:1(15Z)/20:4(8Z,11Z,14Z,17Z)/0:0)
Link: http://www.hmdb.ca/metabolites/HMDB07838
